Organism: Homo sapiens
Source: Enrichr library GO Cellular Component 2026
Set type: genes annotated to a Gene Ontology cellular component
Resource: http://www.geneontology.org/

Genes (47):
- PCM1 (pericentriolar material 1)
- WDR19 (WD repeat domain 19)
- PKD2L1 (polycystin 2 like 1, transient receptor potential cation channel)
- MCHR1 (melanin concentrating hormone receptor 1)
- KIF3A (kinesin family member 3A)
- DRD1 (dopamine receptor D1)
- C1orf115 (chromosome 1 open reading frame 115)
- MC4R (melanocortin 4 receptor)
- DRD5 (dopamine receptor D5)
- BBS4 (Bardet-Biedl syndrome 4)
- ARL13B (ARF like GTPase 13B)
- SSTR3 (somatostatin receptor 3)
- CNGA4 (cyclic nucleotide gated channel subunit alpha 4)
- PTCH2 (patched 2)
- TTC8 (tetratricopeptide repeat domain 8)
- CEP89 (centrosomal protein 89)
- GPR161 (G protein-coupled receptor 161)
- IFTAP (intraflagellar transport associated protein)
- RAB8A (RAB8A, member RAS oncogene family)
- CNGB1 (cyclic nucleotide gated channel subunit beta 1)
- TULP3 (TUB like protein 3)
- CNGA2 (cyclic nucleotide gated channel subunit alpha 2)
- NPHP4 (nephrocystin 4)
- PKD2 (polycystin 2, transient receptor potential cation channel)
- GRK2 (G protein-coupled receptor kinase 2)
- CFAP96 (cilia and flagella associated protein 96)
- ERICH3 (glutamate rich 3)
- GLI2 (GLI family zinc finger 2)
- SEPTIN7 (septin 7)
- PKD1L1 (polycystin 1 like 1, transient receptor potential channel interacting)
- EXOC4 (exocyst complex component 4)
- CFAP69 (cilia and flagella associated protein 69)
- ADCY3 (adenylate cyclase 3)
- DRD2 (dopamine receptor D2)
- IFT88 (intraflagellar transport 88)
- PTCH1 (patched 1)
- AHI1 (Abelson helper integration site 1)
- IFT20 (intraflagellar transport 20)
- PHYH (phytanoyl-CoA 2-hydroxylase)
- ARL13A (ARF like GTPase 13A)
- SEPTIN9 (septin 9)
- DYNLL2 (dynein light chain LC8-type 2)
- SMO (smoothened, frizzled class receptor)
- SEPTIN2 (septin 2)
- GLI3 (GLI family zinc finger 3)
- IFT122 (intraflagellar transport 122)
- HYLS1 (HYLS1 centriolar and ciliogenesis associated)

Gene list: Non-motile Cilium (GO:0097730)
